inositol trisphosphate metabolic process
Danio rerio, Gene Ontology annotations

The chemical reactions and pathways involving myo-inositol phosphate, 1,2,3,4,5,6-cyclohexanehexol, with three phosphate groups attached.

Identifier: GO:0032957
Synonyms: inositol trisphosphate metabolism; IP3 metabolic process; IP3 metabolism
Parent terms: is a inositol phosphate metabolic process
Aspect: biological process
Evidence codes: IEA electronic annotation

Genes annotated directly (2):
- itpk1b (inositol-tetrakisphosphate 1-kinase b): involved in, IEA
- itpk1a (inositol-tetrakisphosphate 1-kinase a): involved in, IEA
